Gene set: hsa-miR-1915
Species: Homo sapiens
Database: Harmonizome dataset TargetScan Predicted Conserved microRNA Targets
Description: microRNA 1915. microRNAs (miRNAs) are short (20-24 nt) non-coding RNAs that are involved in post-transcriptional regulation of gene expression in multicellular organisms by affecting both the stability and translation of mRNAs. miRNAs are transcribed by RNA polymerase II as part of capped and polyadenylated primary transcripts (pri-miRNAs) that can be either protein-coding or non-coding. The primary transcript is cleaved by the Drosha ribonuclease III enzyme to produce an approximately 70-nt stem-loop precursor miRNA (pre-miRNA), which is further cleaved by the cytoplasmic Dicer ribonuclease to generate the mature miRNA and antisense miRNA star (miRNA*) products. The mature miRNA is incorporated into a RNA-induced silencing complex (RISC), which recognizes target mRNAs through imperfect base pairing with the miRNA and most commonly results in translational inhibition or destabilization of the target mRNA. The RefSeq represents the predicted microRNA stem-loop. [provided by RefSeq, Sep 2009] (NCBI Entrez Gene Database, 100302129)
Link: http://www.targetscan.org/cgi-bin/targetscan/vert_70/targetscan.cgi?mirg=hsa-miR-1915
Set type: microRNA
Association: target gene-microRNA associations predicted using conserved miRNA seed sequences
Measurement: association by computational motif search

Genes (349):
KCNC2, C16orf46, PIGV, TCN2, MGAT3, DNAJB3P, PRAG1, SET, EPN1, TRMT2B, FN1, MAK, PABPC3, TLCD3B, MAGIX, ZFHX2, MICU1, PRR30, ZBTB4, RAB11FIP4, IP6K1, GAS2L1, SMO, CHTF8, BRCA1,
RCSD1, GCK, PITX3, WNT2B, GGA3, PRSS45P, SRF, CAMK2N2, YPEL4, TFE3, DAPK2, PBX2, KIF17, IHH, TAGLN2, IRAG1, ZC3H10, OAZ2, CDIPT, PPP2R5D, ETNK2, TEF, TIMM17B, EFNA1, ELOVL3,
ARRDC1, VWA3A, ZNF609, PPT2, THRA, ESRRA, ARMC5, RELT, GAB2, EHMT2, NABP2, PPP3CB, FAM8A1, ZC3H12A, ADAMTS4, LINC02898, PCDH1, CTDNEP1, GLYATL3, ZDHHC18, AGAP3, TMEM33, RAB3A, POU2F1, FAM174B,
NHSL1, STAC2, SCAMP5, RHOV, MAFF, DBN1, USP47, BZW1, SERPINH1, TATDN3, SPAG9, CDIP1, ANGEL1, PLA2G15, SYS1, USP2, PDE1B, ARHGEF17, PPAT, SYN1, MAP4, C1RL, TOM1L2, IMPDH1, GOSR2,
WSCD1, PSD4, C8orf58, LIMD2, NDST1, PLA2G4E, GRM8, MYRF, CS, KMT2D, POU6F1, MMP24, TSKU, ADAMTS5, HPCAL4, MOGS, CSNK1A1, MYORG, MINK1, E2F2, SEMA7A, ST8SIA2, IRAK2, FAM178B, CYB561,
TNS1, MFN2, FAXC, NRXN2, KCNJ13, IL36RN, TMEM94, CHIT1, NRAS, SENP5, BAZ2A, CTNNBIP1, PHF1, PIK3R3, PRUNE1, FOXE3, CSMD2, ARF3, SHANK3, ST6GALNAC4, JPH2, MEF2D, EIF4G1, IGFBP4, BACH2,
SCD, TMEM121B, DNAJC11, LYPD3, C1QL4, PFKFB3, ADAP2, ABI2, RAB1B, ADGRL1, ADCY6, TRIM67, LRRC38, NPTX1, CCDC106, SPRYD3, ZNF740, EIF4B, FAM110A, CELF3, SOCS7, OTOF, PRRG1, KPNA6, IRF2BP1,
CCL22, SPIRE2, KCNK15, GPRIN1, RGS6, WDTC1, RAD9A, CABP7, CCDC69, BRMS1, SHMT2, MBD2, GIPC1, SLC48A1, NF2, LDLRAD2, INAVA, GGCX, CYTH2, ZNF304, SYNPO2L, GANAB, CLDN19, PRCD, NFE2L1,
PPARGC1B, OSR1, CORO7, ZDHHC5, GNB2, ARFIP2, KDM2A, ARPC4, CELSR2, ZCCHC14, CDK16, IRF1, TEAD3, SPATA2, TENT4B, ST8SIA3, PAN2, BCL2, DAGLA, VPS53, LRCH4, SDK2, RGMB, ATXN7L3, FBXL19,
SLC12A5, NRN1, GNG2, CNIH2, MBTPS2, CAPS, ADCYAP1R1, BSN, BRD2, MED22, CRY2, NR2C2, LMNB2, SAMD4B, C6orf89, SNPH, HSPG2, PELI3, GRIN1, CABLES1, CHD5, SFXN5, FNDC8, PPP1R11, VPS37D,
UBXN10, KIAA0930, KCNA3, AKAP6, DYRK1B, CACNG2, TEX261, SCN2B, PAX8, NNAT, KCNH2, FAM53C, ETV6, ADAMTS10, ESRP2, INKA2, SMAD3, DCHS1, HYOU1, GLP1R, SPRY4, EPOP, PDAP1, KLF12, ATF7,
TNFRSF1B, GAS7, SLC35A4, EMX1, DUSP8, SERINC5, KSR2, BCAM, RAB5B, ENG, PIP4P1, ANKRD52, SP6, SLC25A22, DHDDS, UPF1, SETD1A, GSG1L, FZD5, GIGYF2, SYT7, SHB, MEX3A, GIGYF1, THSD7A,
MN1, SRRM3, ELAVL3, SETBP1, RFLNB, EDC3, UNC13A, EFNA3, MED1, TINAGL1, TMEM127, SCUBE3, CYP26B1, TMEM250, MIDEAS, KCNJ12, RNF40, GATAD2B, MTHFR, EYA3, ZBTB7B, ZNF346, NECTIN1, CYB5R5, TRIM13,
RNF222, AP3S2, FGFR1, FURIN, ARPIN-AP3S2, SLC24A4, CYB561D1, FOXP4, DGCR2, CLSPN, IGLON5, NAV1, RIMBP2, PEG10, SPRY3, NDOR1, LONRF2, STRN, KLF13, OLFML2A, NFIX, CACNA1E, NXF1, SRRM4
